Organism: Homo sapiens
Source: Harmonizome dataset CTD Gene-Chemical Interactions
Set type: chemical
Association: gene-chemical associations by manual literature curation
Measurement: association by literature curation

Genes (49):
- ACAA1 (acetyl-CoA acyltransferase 1)
- AGR2 (anterior gradient 2, protein disulphide isomerase family member)
- AKR1B1 (aldo-keto reductase family 1 member B)
- AKR1C3 (aldo-keto reductase family 1 member C3)
- ANXA8 (annexin A8)
- ARL4D (ARF like GTPase 4D)
- AXL (AXL receptor tyrosine kinase)
- CCN1 (cellular communication network factor 1)
- CIB1 (calcium and integrin binding 1)
- CLDN3 (claudin 3)
- DAPK1 (death associated protein kinase 1)
- DPYD (dihydropyrimidine dehydrogenase)
- DSE (dermatan sulfate epimerase)
- ELF3 (E74 like ETS transcription factor 3)
- EPS8 (EGFR pathway substrate 8, signaling adaptor)
- ERBB3 (erb-b2 receptor tyrosine kinase 3)
- ETNK1 (ethanolamine kinase 1)
- FHL1 (four and a half LIM domains 1)
- FLII (FLII actin remodeling protein)
- FUCA1 (alpha-L-fucosidase 1)
- HIF1A (hypoxia inducible factor 1 subunit alpha)
- HRAS (HRas proto-oncogene, GTPase)
- ICAM3 (intercellular adhesion molecule 3)
- IFNG (interferon gamma)
- IL17RB (interleukin 17 receptor B)
- LGALS4 (galectin 4)
- MRE11 (MRE11 double strand break repair nuclease)
- MYB (MYB proto-oncogene, transcription factor)
- NME7 (NME/NM23 family member 7)
- OSMR (oncostatin M receptor)
- PKD2 (polycystin 2, transient receptor potential cation channel)
- PKP2 (plakophilin 2)
- PLCE1 (phospholipase C epsilon 1)
- PLOD2 (procollagen-lysine,2-oxoglutarate 5-dioxygenase 2)
- PRKACB (protein kinase cAMP-activated catalytic subunit beta)
- PTPN13 (protein tyrosine phosphatase non-receptor type 13)
- PYGB (glycogen phosphorylase B)
- RAB40B (RAB40B, member RAS oncogene family)
- RPA1 (replication protein A1)
- RRAS2 (RAS related 2)
- SINHCAF (SIN3-HDAC complex associated factor)
- STIP1 (stress induced phosphoprotein 1)
- TEAD1 (TEA domain transcription factor 1)
- TFF1 (trefoil factor 1)
- THBS1 (thrombospondin 1)
- TNF (tumor necrosis factor)
- TYMP (thymidine phosphorylase)
- TYMS (thymidylate synthetase)
- UPP1 (uridine phosphorylase 1)

Set: doxifluridine
A pyrimidine 5'-deoxyribonucleoside that is 5-fluorouridine in which the hydroxy group at the 5' position is replaced by a hydrogen. It is an oral prodrug of the antineoplastic agent 5-fluorouracil. Designed to circumvent the rapid degradation of 5-fluorouracil by dihydropyrimidine dehydrogenase in the gut wall, it is converted into 5-fluorouracil in the presence of pyrimidine nucleoside phosphorylase. (Chemical Entities of Biological Interest Ontology, CHEBI_31521)
Link: http://ctdbase.org/detail.go?type=chem&acc=C025034
